# positive regulation of mononuclear cell migration

Organism: Gallus gallus
Source: Gene Ontology annotations
Aspect: biological process
Evidence codes: IEA electronic annotation

Any process that increases the rate, frequency or extent of mononuclear cell migration. Mononuclear cell migration is the movement of a mononuclear cell within or between different tissues and organs of the body.

Genes annotated directly (1):
- LGALS3 (galectin 3): involved in, IEA

Further genes annotated to more specific terms (30):
ABL1, ADAM10, ADAM17, ANO6, APP, ASCL2, C1QBP, CALR, CCR2, CCR5, CMKLR1, CREB3L4, DOCK8, FADD, GAS6, IL12A, ITGB3, JAM2, LGMN, MADCAM1, MOSPD2, MSTN, P4HB, PLA2G7, PTK2B,
S100A14, STK39, TREM2, TRPV4, WNK1

Identifier: GO:0071677
Synonyms: up regulation of mononuclear cell migration; up-regulation of mononuclear cell migration; upregulation of mononuclear cell migration
Parent terms: is a positive regulation of leukocyte migration; is a regulation of mononuclear cell migration
Regulates: positively regulates mononuclear cell migration
Child terms with annotated genes: positive regulation of monocyte chemotaxis (8); positive regulation of macrophage migration (4); positive regulation of lymphocyte migration (14); positive regulation of dendritic cell chemotaxis (4)
